# GOBP_TESTOSTERONE_BIOSYNTHETIC_PROCESS

Organism: Mus musculus
Source: MSigDB 2026.2.Mm, GO biological process

testosterone biosynthetic process

Members (17):
- Cmtm2a (CKLF-like MARVEL transmembrane domain containing 2A)
- Bglap (bone gamma carboxyglutamate protein)
- Wnt4 (WNT family member 4)
- Dapl1 (death associated protein-like 1)
- Hsd17b1 (hydroxysteroid (17-beta) dehydrogenase 1)
- Prkg1 (protein kinase, cGMP-dependent, type I)
- Inhba (inhibin beta-A)
- Srd5a2 (steroid 5 alpha-reductase 2)
- Cyp19a1 (cytochrome P450, family 19, subfamily a, polypeptide 1)
- Creb1 (cAMP responsive element binding protein 1)
- Gprc6a (G protein-coupled receptor, family C, group 6, member A)
- Rdh8 (retinol dehydrogenase 8)
- Hsd17b3 (hydroxysteroid (17-beta) dehydrogenase 3)
- Dkkl1 (dickkopf-like 1)
- Ggcx (gamma-glutamyl carboxylase)
- Bglap2 (bone gamma-carboxyglutamate protein 2)
- Fancd2os (Fancd2 opposite strand)

Exact source: GO:0061370
